mitochondrion organization
Xenopus tropicalis, Gene Ontology annotations

A process that is carried out at the cellular level which results in the assembly, arrangement of constituent parts, or disassembly of a mitochondrion; includes mitochondrial morphogenesis and distribution, and replication of the mitochondrial genome as well as synthesis of new mitochondrial components.

Identifier: GO:0007005
Synonyms: mitochondria organization; mitochondrial biogenesis; mitochondrial organization; mitochondrion biogenesis; mitochondrion organisation
Parent terms: is a organelle organization
Child terms with annotated genes: mitochondrial fission (9); mitochondrial membrane organization (25); mitochondrial fusion (14); apoptotic mitochondrial changes (16); mitochondrial respiratory chain complex assembly (50); mitochondrial protein catabolic process (2); mitochondrial respirasome assembly (6)
Aspect: biological process
Evidence codes: IBA biological aspect of ancestor; IEA electronic annotation; ISS sequence or structural similarity

Genes annotated directly (3):
- agtpbp1 (ATP/GTP binding carboxypeptidase 1): acts upstream of or within, ISS
- cluh (clustered mitochondria (cluA/CLU1) homolog): acts upstream of or within, ISS; IEA
- letmd1 (LETM1 domain containing 1): acts upstream of or within, ISS

Genes annotated directly: acts upstream of or within, IEA (16):
chchd2, fis1, htra2, lig3, LOC100496989, LOC108645351, mfn1, mfn2, mief1, mief2, mtx1, mtx3, slc25a46, spg7, tmem11, XB5913757

Genes annotated directly: acts upstream of or within, IEA | involved in, IBA (5):
cep89 chchd10 msto1 rhot1 rhot2

Genes annotated directly: involved in, IBA (16):
vps13c, ptcd2, lonp1, dnaja3, noa1, phb1, gpat3, stoml2, vps13a, phb2, letm1, letm2, yme1l1, adck1, atad3a, vps13d

Further genes annotated to more specific terms (101):
atpaf1 atg3 apool LOC101735170 ndufaf3 uqcc3 tomm70 dnm1l sdhaf4 nubpl mtfr2 foxred1 aifm2 rab5if timm10b bcl2l2 mff ndufaf6 miga1 chchd7 ndufaf7 bak1 coa5 sdhaf3 dnajc11
pet100 ndufs4 higd1b bok ndufs7 gdap1 pld6 cox20 timm22 tafazzin uqcc4 sdhaf1 bcl2 LOC108644519 cox19 coa1 higd1c LOC101730485 mtfr1 sco1 ndufaf5 miga2 bid oxa1l mtfp1
bnip3l samm50 bcs1l ghitm cox18 chchd3 ecsit ndufaf2 timmdc1 uqcc2 opa1 ttc19 cox7a2l sdhaf2 timm10 mtx2 LOC101732742 timm29 maip1 uqcc6 smim20 ndufs8 ndufaf4 spata18a immt
apoo romo1 surf1 atpaf2 lyrm7 ndufaf1 tmem126a spata18b cox17 timm9 bnip3 coa3 higd2a usp30 chchd4 cox16 bax hspd1 mcl1 bcl2l1 lyrm2 higd1a mtfr1l micos13 rcc1l
uqcc1
